# GTPase-dependent fusogenic activity

Organism: Canis lupus familiaris
Source: Gene Ontology annotations
Aspect: molecular function
Evidence codes: IEA electronic annotation

A GTPase activity that mediates the joining of two lipid bilayers to form a single membrane.

Genes annotated directly (2):
- ATL2 (atlastin GTPase 2): enables, IEA
- ATL1 (atlastin GTPase 1): enables, IEA

Identifier: GO:0140523
Synonyms: membrane fusion GTPase activity
Parent terms: is a GTPase activity; is a fusogenic activity
